deoxyribonucleotide biosynthetic process
Xenopus tropicalis, Gene Ontology annotations

The chemical reactions and pathways resulting in the formation of a deoxyribonucleotide, a compound consisting of deoxyribonucleoside (a base linked to a deoxyribose sugar) esterified with a phosphate group at either the 3' or 5'-hydroxyl group of the sugar.

Identifier: GO:0009263
Synonyms: deoxyribonucleotide anabolism; deoxyribonucleotide biosynthesis; deoxyribonucleotide formation; deoxyribonucleotide synthesis
Parent terms: is a biosynthetic process; is a deoxyribonucleotide metabolic process
Aspect: biological process
Evidence codes: IBA biological aspect of ancestor; IEA electronic annotation

Genes annotated directly (3):
- LOC116407818 (uncharacterized protein F54H12.2-like): acts upstream of or within, IEA
- LOC116410512 (uncharacterized protein F54H12.2-like): acts upstream of or within, IEA
- LOC116412354 (uncharacterized protein F54H12.2-like): acts upstream of or within, IEA

Genes annotated directly: acts upstream of or within, IEA | involved in, IBA (4):
rrm1, rrm2b, rrm2, rrm2.2
